Organism: Homo sapiens
Source: Harmonizome dataset GO Biological Process Annotations 2023
Set type: biological process
Association: gene-biological process associations from curated gene annotations
Measurement: association by literature curation

Genes (23):
ABCA12, ABCA3, ABCA7, ABCA8, ADIPOQ, APOA1, APOE, CAV1, CES1, EEPD1, GPS2, LRP1, NFKBIA, NR1H2, NR1H3, PLTP, PON1, PPARG, PTCH1, RXRA, SIRT1, TREM2, ZDHHC8

Gene set: positive regulation of cholesterol efflux
Any process that increases the frequency, rate or extent of cholesterol efflux. Cholesterol efflux is the directed movement of cholesterol, cholest-5-en-3-beta-ol, out of a cell or organelle. (Gene Ontology, GO_0010875)
Link: http://amigo.geneontology.org/amigo/term/GO_0010875
